Organism: Homo sapiens
Source: MSigDB 2026.2.Hs, GO biological process

Members (49):
MAP3K5 SEMA4C MAP2K6 NOD2 SCIMP QARS1 KLHDC10 MAPK13 GSTP1 MAP2K1 MAPK8 IKBKB MAPK14 CARD9 MAPK8IP2 IL26 CRYAB NBR1 MYC ARL6IP5 IGBP1 STK25 KAT7 MAPK3 TGFB2
CCM2 PDCD10 MAPK1 EIF2AK2 TAOK1 CD36 MAP2K3 FAS PAGE4 MAP2K7 MAP2K2 MAP3K20 INAVA MAP3K13 MID1 PPIA MAPK11 FOXM1 USP25 MAP3K7 FOXO1 IGFBP6 TAOK3 TAOK2

Gene list: GOBP_STRESS_ACTIVATED_PROTEIN_KINASE_SIGNALING_CASCADE
stress-activated protein kinase signaling cascade
Exact source: GO:0031098
